Organism: Homo sapiens
Source: Harmonizome dataset Pathway Commons Protein-Protein Interactions
Set type: interacting protein
Association: protein-protein associations from low-throughput or high-throughput protein-protein interaction data
Measurement: association by data aggregation

Genes (1835):
PTCH2, CENPB, EIF3L, SHROOM3, ATP5F1B, MARK2, NHP2, IPO5, RRBP1, POLR1F, TUBGCP3, FOXK2, BSN, AKAP1, NPM1, KDM1A, FBXW5, BRIX1, PRKCI, HNRNPLL, ARID3A, AIFM1, RPS5, GTPBP1, EXOC2,
SMARCA5, RPL13, PSMB3, SDC3, RPLP1, PSMA2, KRT16, LGALS1, ECT2, AURKA, DDX5, USP39, LIG3, RPL11, COPG1, MRPS12, TTN, MYO6, PAXIP1, PSMD4, PRKDC, CSNK2A1, GPRC5A, KIF27, PDHB,
CORO1B, MAPK1, CHD7, MPHOSPH10, PRPF19, POLR3D, GNA14, GSN, QKI, TNIK, SRP9, UBA52, KRT78, HNRNPL, PDLIM7, PPP1R12A, TAOK1, CPSF6, LAMB2, PTCD3, MAGED2, YWHAG, RPS14, SRP14, GTF2I,
POLR2B, KEAP1, TMEM214, MYC, SRSF5, RAB1A, DDX47, MARCKSL1, DHX15, CNOT10, RBM45, FLG2, LRP4, VPS36, CPSF7, YWHAQ, PSMA6, RBM28, KRT15, RPS13, HP1BP3, IPO4, DNAH1, CCDC88C, SMC3,
COPG2, PPAN, TMED9, FERMT3, TJP2, MBD3, ULK3, PSPC1, KRT6B, GTF2E1, ERI1, NOA1, POLD1, G3BP1, ZCCHC3, S100A9, KMT2D, HNRNPA0, RPN2, ATP5PO, SNRNP40, TNFAIP2, CSE1L, CPSF4, LSM1,
RPP30, CNOT3, RPL26, UCHL5, MGMT, KRT31, PLOD1, STK4, HNRNPH3, DDRGK1, USP4, ACLY, TUBB, ETF1, ATAD3A, TPR, NOC3L, HNRNPR, MRPS34, CWF19L1, HSDL2, HDAC6, TIA1, DDX20, KRT17,
PUM3, EIF3F, EXOC4, RBM10, CIAO1, FANCI, SRPK1, NAP1L1, TSLIG3B, TANK, IGF2BP2, ARHGEF1, COBLL1, CUL3, GALE, EPS8L2, RPL10, KANK2, LIMA1, YWHAE, SRSF6, LARP4, CDK13, PPP1R10, CHD4,
KRT9, POLG2, DSG1, ARPC3, SRSF11, NARS1, MAP2K3, PRKAA2, POTEKP, KIF3A, PARVA, YBX3, RCC2, RUVBL2, AFG2B, PRPF8, SNRPA1, GTPBP4, CNP, EIF3M, AGO1, PCBP2, SUPT16H, NDUFA2, SF3A2,
IK, HADHA, RPL12, CDK4, HSPD1, LYAR, RPL32, PSMG2, IMPDH2, MRPL18, POP1, AQR, GCN1, SF3A1, RPS6KA3, CAPZA1, ANP32A, DIS3, U2SURP, LIMS1, MED16, HARS1, EPPK1, LRRC1, DMD,
EHD4, PTK2B, YWHAH, RPP38, STK38, RPA3, ATP5PD, RACK1, EXOSC1, MLEC, BUD23, ESYT1, POP5, LARP4B, COPB1, TCEANC2, CACYBP, RNH1, HSP90AA1, MRPS9, NCAPD3, SNRNP200, YTHDF2, MAP3K11, CDK12,
EIF4A3, AP2B1, EPB41, MTDH, RAD21, PAK1, HIRA, HSPB1, PLK1, SART1, PTBP2, CDKN2AIP, CPSF3, SYNCRIP, EIF2D, STK3, LRPPRC, CDC5L, PMS1, TTC9C, AKAP8, RFC1, GRB7, NDUFA9, CTTN,
GTF3C3, CUL1, GFAP, PDHA1, KRT13, NIPSNAP1, LRRC40, THRAP3, RPLP2, TUFM, DDX17, LCP1, WRN, DDOST, MYL12B, BAG6, PTBP3, DDX42, MYO5B, SMARCAD1, EIF4B, MPHOSPH9, APEX1, SIN3A, RPL7A,
DDX55, MARK3, MCM2, NFIX, ACTC1, HNRNPC, ZC3H15, EPS15, GPS2, FARSB, RAB5C, COPA, WDR33, AKR1C1, RBM15, GNAI3, RPA1, TSLIG3C, ORC2, COPB2, POLR3B, RACGAP1, TPX2, RAB10, HSP90B1,
ASAH1, EHHADH, CLIC2, AZU1, LSM14B, AHNAK, DPF2, VCP, PUM1, GMPS, CNBP, HNRNPH2, POLR1A, MAP2K2, RPS4X, PHKA2, PARVB, STK24, MRPL15, CCT3, SMARCA2, NOP9, ABCF3, RPL37A, CDK7,
KRT5, POLR2I, PPIG, GTF3C1, TCEAL4, RBM42, MAP4K4, CSTF1, ALB, PRKACA, CPNE3, PPM1B, SND1, TRAP1, YY1, MARK4, NFKB2, PSMB5, GNL2, RPS24, ARG1, RNF2, HSPG2, PRKCB, H2AC21,
LRRC47, CORO1C, S100A8, ECPAS, ARPC4, DDX3X, SMARCE1, TUBGCP4, CDC16, CRCP, DHX36, SMARCD1, PHB1, COLGALT1, HMGA1, MVP, ARHGEF6, CLTB, ANAPC7, BZW1, METTL1, WDR20, P4HB, KPNA2, RPL4,
VPS28, ARFIP1, H2AX, CSTF3, BCAS2, PELO, NCBP1, PRKCA, ANAPC2, LSM14A, ACACA, VARS2, MAGT1, POLR2C, RBM27, YTHDC2, RUVBL1, DDX24, PPM1A, NRG1, RPS28, MSH2, RRP12, TUBB6, WDR5,
PSMC2, MAP7, TFPI, CHMP2A, ACOX1, SNRPD2, MDH2, SEC23B, PLEC, GLRX3, YEATS4, ZC2HC1A, STXBP3, ACTB, FUBP1, AP2A2, BROX, NIPBL, UTP14A, ESF1, PYCR3, CTPS1, KIFBP, DARS1, NACA,
EXOSC10, FLII, TCP1, ERAL1, PSMD1, MICU1, KIF4A, MRPS31, DYNC1H1, RNMT, STK38L, NAPG, SUGT1, CHEK1, PSMD11, GVINP1, NOP10, MRPL48, ZNF326, STON2, YTHDF3, POLR2J, RCC1, DOCK1, HUWE1,
DGKZ, ASPH, EEF1D, NSUN5, RPL21, RPS6, AIMP2, EMG1, TECR, BRD7, DNAJA1, RPL17, RPS4Y2, RPS9, ITPK1, SETX, MCF2L, INTS1, PIK3R4, EIF2AK2, RPL36, NIBAN2, ENO1, SSUH2, PDAP1,
FUS, GDI2, ROCK1, ESRP2, CFL1, POLE, SNAPC4, RFC2, DYNC1LI1, SYK, EIF3D, NUDC, TUBG1, AGBL1, TFB2M, ATP6V1B2, ALDH3A2, ADD3, RBMS1, PRMT1, MACF1, MCM3, CDH1, H1-2, MPP1,
SMC2, IFI16, SURF2, MRPS17, FERMT1, HLTF, RTRAF, GRWD1, MRPS27, RARS1, SF1, HNRNPD, PDE4D, ERCC6L, LAS1L, ARR3, SNW1, EXOSC4, COMT, SHMT2, KRT6A, PDCD10, GSDME, INTS8, RPS6KA6,
USP24, ZNF787, SNRPB2, NOLC1, PAK1IP1, RPS3, RSL1D1, LGALS3BP, CALM1, KRT19, TRA2B, HSPA12A, GTF3C4, ATP5F1A, STX4, UBE2N, PPP1CA, SUPV3L1, SMARCB1, CHLSN, ANAPC1, ZC3H11A, GTF2B, BTAF1, CCDC86,
XRCC1, RBM26, VRK1, KIF21A, TNPO1, NFIB, MAP3K14, NOP53, DNAJC13, PHLDA3, TBL2, RPS19, DBR1, H3-3A, VAPA, NELFCD, MTFMT, ZC3HAV1, SMCHD1, MRPS6, CDK3, MPRIP, TNK2, PRKAA1, LSG1,
DIAPH1, KRT1, PPP2CA, FEN1, EHD1, SRRM2, INTS12, KIAA0930, RPL27A, EXOC5, XPO1, NUCLEOLIN, RPL18A, BACH2, MYOCD, RPL15, AARD, CHD3, ATP5PB, EIF3E, EIF2B4, USP11, LONP1, OSBPL10, YARS2,
SDAD1, PRP4K, NUP210, NDUFS1, PPM1D, PICALM, BCAP31, TARDBP, HS2ST1, CAMSAP3, AARS1, COL17A1, MRPL12, DICER1, IGF2R, SPTAN1, LRRC59, CWC15, RANGAP1, U2AF2, SART3, GAR1, HACD3, COPS6, DGKE,
SPI1, RPL35, MRPS35, RPS29, KIDINS220, HMGB3, UMPS, SNRPD1, NUP93, CCT6A, XRCC5, PDF, THUMPD1, GNB3, CCT4, SMARCC2, USP48, GPATCH4, DHX30, EIF4A1, WDR48, YTHDF1, LUC7L, DDR1, PSMC4,
H4C6, GEMIN5, PKN1, PRKAB2, CSDE1, XRN2, AZI2, ELF1, RBM12, ACIN1, NUF2, SOX15, MAP3K7, USP15, MDN1, DOCK5, GNL3, H2BC11, KCTD6, SFI1, RXRB, NSF, TIAL1, PIGK, SPIN1,
MRTO4, EEF1A1, ITGAV, SMARCC1, RAB35, WDR77, CCAR1, MTHFD1, FAM120A, DDX46, QARS, RAVER1, GATAD2A, H1-0, KPNB1, CPNE8, NUMA1, RPS16, SCAF8, ABT1, PSMB1, ARHGAP32, UPF2, DCTN2, HADHB,
HSPH1, EXOC1, YWHAZ, APLP1, DDX21, NXF1, EIF4A2, CMAS, HAUS7, FER, TKT, COL11A2, FXR1, ANXA7, VIM, DIMT1, RFC4, METTL13, KHSRP, ANP32B, PPP2R1A, POLG, PLOD3, KTI12, NOP14,
EXOSC5, CLIC5, NUP153, PABPN1, UBB, POLR1D, SIK3, PRPF6, LSM2, EIF3C, UBE2Q1, SMN2, MYH9, TJP1, EEF2, CTNND1, FGFBP1, EEF1B2, NECAP2, CTCF, MRM1, ARPC5, MSN, RAB11FIP5, TGM2,
SCRIB, RPS25, PRPS2, HRNR, ATRX, EIF3I, NAA38, CPNE1, PKM, SMC4, PTGES3, HSPA1L, TUBB3, EML4, BABAM1, WRNIP1, DDX54, BLM, FANCD2, EXOSC2, SRSF4, ARID3B, CNOT12, RPL31, CCT2,
TNFAIP1, TAF1A, GTSE1, SRPRA, MYBBP1A, NOC4L, PDCD6IP, MED12, KRT7, BUB3, TAF9, VPS26A, NFIA, MYO1C, BRD8, PRPF3, BRD2, PNKP, LASP1, EIF2S2, RFX1, NFATC2IP, NF1, SRRT, SNRPE,
TWF1, DDX6, MRE11, LDLRAP1, KLF16, DSP, ERH, PGK1, MAP1B, MAPRE1, ATIC, SUMO1, SMU1, ARAP1, INA, NOP16, OSBPL9, BUB1, PUF60, NDUFA5, USP10, CALR, DGKH, POLR3H, RPL3,
RANBP2, DRAP1, SEC24C, NPLOC4, CAPN1, KRT10, HMGB2, ACTL6A, DLST, SF3A3, FXR2, KNL1, MRPL9, MCM4, IVNS1ABP, TRMT6, RPS6KB2, KANSL1, GPKOW, SAFB2, IDS, TRIM21, ATF2, KRT18, SQSTM1,
EIF3K, NUP107, RTCB, LARP1, NFKBIB, POLR2E, CDC23, BMS1, PRKAB1, FUBP3, IQGAP1, VPS35, TRIP12, SRRM1, DDX18, VCL, TEX10, ACTR1A, PGD, METTL16, EWSR1, NET1, RPS20, TAF15, EIF4E,
GATAD2B, RPS4Y1, MYL4, ACOT9, THOC1, NOM1, CCDC124, NQO2, EPB41L1, PNN, DAP3, CHUK, UPF1, MTREX, SEC23A, DDX3Y, H1-4, ARHGAP17, RANBP9, POLR3A, TRIOBP, BUB1B, VPS51, NBN, CARD10,
PSME3, FSCN1, EPB41L5, RPL38, RFX5, FBXO45, CSNK2A2, CKAP5, ENAH, LRBA, NCAPH, INTS6, PEG3, TP53BP1, TSR1, HNF1A, KCTD3, HNRNPUL2, SATB1, CPA1, NME1, PRPF40A, PTBP1, H2AZ2, H2AC1,
NDUFS3, RIOK1, PDLIM5, NOP2, PCNT, PFKP, PCNA, MED4, EEFSEC, HIP1R, EIF2S3, UBAP2L, BAZ1A, HTATSF1, DCD, TGM3, VASP, FARSA, MPP2, MORF4L2, DDX41, ARID1A, GANAB, PBRM1, EIF3A,
NFAT5, XIAP, KRT14, ARHGEF11, BMP2K, PLCD3, NUP155, DNAH3, HNRNPA1, PSMB2, CAVIN1, MSH6, ARL2, ACOT13, CDC20, TSLIG3A, PBXIP1, TCEAL2, SNRPA, TRMT2A, IGF2BP3, TRMT1L, REPIN1, TDRD5, POP4,
SUPT5H, TAF5L, COPE, NR2C2, RPL19, DPY30, RPS26, CAMK1D, CDC42, PEG10, NELFE, BCLAF1, CENPV, ITGB1, PA2G4, RAE1, ZRANB2, RBMX, DLX4, ANXA2, GLUD1, PSMC5, MRPS11, RAD18, HNRNPF,
TARS2, BYSL, THBS1, MLH1, NCAPD2, AP3B2, DNM1L, SPATS2L, RRN3, BRD4, KPNA1, NME2, PES1, CDK2AP1, EIF5, ALKBH2, MRPS16, CAD, SPTBN1, RBBP5, SNX2, RNF17, APOBEC3C, ILK, ZCCHC8,
LAMA5, TSG101, RBM3, EIF3B, CLTA, AIMP1, NR2F2, MRPS2, ALKBH5, ZW10, SNRPB, NUDT21, CIRBP, TRIM56, ILF2, UBL4A, RAP2B, HDAC2, DGKG, S100A10, HBS1L, SSB, UFL1, LARS1, WAPL,
RPS21, KIF11, USP12, PRKCD, UBE2S, ARF4, LMNA, ESYT2, HSPA1B, FASTKD2, SNRPC, DDX19A, TFG, RBM39, ARHGEF12, AP2M1, SENP3, RPL36A, PRPF4, TOX4, RPL26L1, UBA5, UBE2L3, SEC61A1, ALDOA,
SLIRP, DAZAP1, POLB, KRT2, SSR4, GYS1, EXOC7, CLINT1, TP53, RPA2, MRPS18B, CNN2, SET, H2BC1, USP7, NEDD8, LYZ, RAP1B, SNRPD3, MRPS15, RPS7, PUS7, IKBKE, EZR, XPO6,
ZFR, CLPB, CENPF, RPL13A, NUAK1, RBM4, PHF5A, PPID, EDC4, USO1, NR2F6, ARF6, SEC22B, HSPA9, TUBA1B, POLR2A, ARF5, SREK1, COPS5, AURKB, CCT7, MRPS26, POLR2D, RPL5, RAN,
AMOT, PPP2R1B, PDIA6, DLAT, HNRNPM, TBKBP1, MAD1L1, RING1, FMR1, NRF1, SHOC2, TRIM28, ACTBL2, TRIP13, SIPA1L1, PHGDH, GEMIN2, RALY, HNRNPAB, CALCOCO2, PECR, DEPDC7, CTNNA1, DKC1, PAFAH1B2,
DIAPH3, PPL, DDX23, ACTA1, NONO, APTX, DOCK2, PSMA7, AAK1, PDIA4, XPO5, ARRB1, EPB41L3, SAG, VPS33A, CHCHD1, SF3B3, RPS17, TUBB4B, COPS3, PGAM5, DNAJB1, RFC3, SF3B5, DHRS2,
KRT80, FASN, SLC27A2, TAF1B, STOM, PHB2, UBN1, ZC3HC1, XPA, GTF3C5, POLR3F, DDX39A, GSK3B, ABCF1, NDC80, ZNF24, HMGA2, U2AF1, HMGB1, RTCA, RBM7, TMED2, ZFP91, TUBA3E, RPS15,
LRP11, MARS1, RPS15A, API5, SMURF2, EXOSC9, POLR1E, SEH1L, TCEAL1, FHOD1, ARCN1, CSNK2B, UTP23, NELFB, POLR2H, RPL23, DYNC1I2, BOLA2, NUSAP1, DHX16, PCBP1, HIC2, DDB1, AFDN, DCTN1,
FAU, ALDH1B1, RPL30, POLR1G, NAT10, IMMT, RNF32-DT, HSP90AB1, PTRH2, BUD31, GIGYF2, KCTD12, DAB2, UBXN1, PDPK1, PSTPIP2, EPB41L2, IDI1, GSK3A, CKAP4, PNO1, CTSG, UBE2M, HARS2, ILF3,
ORC3, HYOU1, PSMB4, PFKL, PATL1, SRP72, MARCKS, PARP2, MYH10, MAP2K7, PKN2, RAB7A, POLR1B, DIDO1, GART, LENG9, TNK1, ATR, CELF1, MGME1, CPT1A, LRP1B, H2BC17, MRPS7, G6PD,
RPS12, CAMK2D, FYTTD1, CLP1, MOGS, CLNS1A, ATM, FLOT1, CDC27, RRS1, RGS3, MTA3, RPS27, XRCC6, HSPA8, NCAPG, KRT4, PLA1A, CAT, CAVIN3, PSIP1, ZNF638, KIF2C, CHERP, NOB1,
ITGA4, SMARCAL1, RPL29, HDAC1, HNRNPU, THOC2, PRKAG2, ARRB2, DDX1, RAD50, SSBP1, HNRNPH1, TFAM, HNRNPA3, FIP1L1, POLD3, TRUB1, SF3B4, TPM3, TIMM13, DNM1, TUBA3C, MAZ, MRPL40, PDCD5,
LDHA, KIFC1, CHD8, CLU, ADD1, MCM5, UNC45A, TSN, RBM14, YES1, DDX39B, GSTK1, SYMPK, EFTUD2, RPL23A, MATR3, HEXIM1, MYO15B, CCT8, EEF1G, TARS1, NFIC, SCAF4, ANKRD30B, TUBA1C,
MAPK14, GAK, CDK9, GTPBP10, MELK, RBBP7, DTYMK, STRAP, SPEN, METTL17, H1-3, RPLP0, DDB2, GUF1, DMAP1, TAF1, RPL7, SF3B1, EXOSC8, YBX1, PSMD12, ACTR3, CHTF18, EEF1E1, CAPRIN1,
MAP2K4, MTA2, TAF1C, IGF2BP1, SRPK2, DRG1, SLC25A1, HSD17B4, PLRG1, ABCD3, CSN2, LIN7C, YWHAB, MCM6, RBM17, RPL18, HKDC1, DDX19B, GEMIN4, STIP1, HSPA5, GOLGB1, TAF12, PELP1, FN1,
WDR18, PSMA4, SPRYD3, LDHB, FDFT1, LSM3, NOP58, TRMT112, LMO7, RPS3A, ARFGEF2, PURA, SSRP1, TPM4, TMPO, PSMA5, PIK3R2, DDX50, CLTC, INTS3, CCDC59, CAP1, YLPM1, TAB1, MAP4,
H2AC13, FTSJ3, EXOC3, PSMC3, UBC, NCOR2, ZBTB7C, FARP1, RPUSD2, FLNA, GAPDH, MRPS28, PNPLA6, PSMD2, NSUN2, TLN2, PUM2, EPRS1, PRDX1, STAG1, RPS18, GTF2E2, TBL1XR1, RBBP4, EIF3G,
KRT77, FAR1, MSH3, EPN1, JUP, MRPL11, NACC1, RPL14, PABPC3, PFKM, EXOSC6, POLR3C, CBX3, HDLBP, LEO1, SRI, EIF4H, ARGLU1, SLC25A5, CAMKK2, NOC2L, AP3D1, HNF4A, BID, TFRC,
SERBP1, DR1, H1-5, MYH1, HSPA7, BPIFC, SLC25A3, PRDX6, NARS2, CPSF2, WEE1, STAB1, DYNLL1, FOXK1, RIF1, RAMAC, SRP68, ROCK2, RFC5, SIPA1, ATP5F1C, TMEM109, THAP1, TANC2, TTK,
SEPTIN9, TTLL12, CSTF2, TSLIG2, TMOD3, IPO7, SLTM, MOB1A, KTN1, AUH, TBK1, RPL35A, SMC1A, SRSF7, PFKFB3, RAB11B, PCF11, GRSF1, SRSF1, TRIM29, NCOR1, PRRC2C, EIF2AK4, ATAD3B, LSM12,
PRCC, HSPA4, ASCC3, HPSE, EIF4G2, SEPTIN7, DDX27, MAPK8, RBM19, PUS1, OXSR1, THAP11, DHX38, MRPS18C, RAC1, SUMO2, NSUN4, IARS1, ALYREF, PSMC6, RPL22, PRRC2A, POLR2L, CHD1L, FLOT2,
DECR1, STRBP, DUS3L, CPSF1, ACTR2, NDUFV2, PRKCSH, CCNB1, SPR, CAPZB, ADNP, NOP56, SNAP23, NUP37, EEF1A2, LIN28B, ERLIN2, PRDX3, CS, CELF2, SLC1A3, ETV6, GSTO1, ZYX, SYNE1,
RPS2, DLD, NAPA, TUBGCP2, G3BP2, RNASEH1, INTS13, PIK3C2A, DOCK8, STK10, E2F1, AFG2A, PRMT5, RPS10, MAP3K1, SNRNP70, MRPS23, SOX9, RPUSD3, SUB1, YBEY, RCOR1, CNOT1, DHX9, ATP2A2,
BAG2, RPS6KA4, MYD88, SRSF2, A1CF, GEMIN6, MRPL22, TMED10, CRYBG1, H1-1, CAND1, STAG2, ARHGEF2, ELAVL1, NUP205, BZW2, GNAS, CNGA3, CMSS1, MRPL41, CCT5, NAA15, STXBP5, CUL5, OLA1,
SRSF9, LUC7L2, PATZ1, LUC7L3, KIF26A, GTF3C2, TRMT61A, PABPC1, DDX56, EBNA1BP2, DDX28, KARS1, DNM2, POLR3E, DHX8, MYCBP2, HNRNPA2B1, PARP1, PRPF31, MNDA, FBXO22, ERCC1, EHMT1, CLASP1, SRP54,
FLNB, ACTN4, RPL27, PIP4K2A, MLKL, SEC31B, TCOF1, TUBA4A, MICU2, SEPTIN2, H2BC12L, RNF130, SFPQ, RSU1, ATP5F1D, CDC73, BCL7C, FBL, ANLN, AP1B1, PAK5, RPL6, MRPL13, EIF5B, PPFIA1,
SF3B2, PPIA, STAT3, MAX, MRPS14, TBP, CSNK1A1L, BANF1, MOV10, ST13, PRKAG1, DHX37, RNASE3, SPIN3, PSMD3, MAGEE2, UHRF1, PKP3, PSMD13, RPL10A, ZC3H4, PAK4, SNX12, ITGA5, DIS3L2,
MORF4L1, LRWD1, AP3B1, CORO1A, C19orf53, CAPG, HNRNPK, EXOSC7, DHCR24, SRSF3, OTUD1, TLN1, PPIL4, PSMC1, POU2F1, RPS8, PWP1, ARHGAP21, PAICS, PABPC4, SNUPN, MPG, ANXA1, ASF1A, LAD1,
RPS6KA1, SRP19, LSM7, SIK2, GULP1, MED12L, RPSA, RPL24, TRIM25, RPL8, SGPL1, POLRMT, SURF4, DYNC1LI2, UTP3, CDK1, RRP15, FAF1, TK1, HSPA6, SAR1A, PARP4, KHDRBS1, EIF3H, SCYL2,
RPN1, EIF4G1, MSI2, CCNT1, DNAJC9, RARS2, RPL28, POGZ, SSX2IP, CALD1, CGGBP1, LSM6, SLC3A2, WIZ, CSK, STAT1, NELFA, TUBB1, DECR2, SMAP2, ELP1, DSC1, IPO9, PSMG1, RPS11,
PIM1, MYL6, POLDIP3, KRT8, SNU13, STAU1, H1-10, TRRAP, DARS2, SRPRB, VPS33B, TAF1D, PI4KA, HNRNPDL, OPTN, ANXA11, AP2A1, SEC61B, ME2, HELLS, CAMK2G, SHC1, TOP1, IMP3, APBB1IP,
C1QBP, TUBB2A, HEXIM2, ELF2, RECQL, EIF2S1, MED1, NMT1, RPS23, GSPT1

Gene set: POLR1C
polymerase (RNA) I polypeptide C, 30kDa. The protein encoded by this gene is a subunit of both RNA polymerase I and RNA polymerase III complexes. The encoded protein is part of the Pol core element. Defects in this gene have been associated with Treacher Collins syndrome (TCS). [provided by RefSeq, Mar 2011] (NCBI Entrez Gene Database, 9533)
Link: http://www.ncbi.nlm.nih.gov/gene/9533
